Organism: Sus scrofa
Source: Gene Ontology annotations
Aspect: biological process
Evidence codes: IBA biological aspect of ancestor; IEA electronic annotation; ISS sequence or structural similarity

Genes annotated directly (3):
- CD70 (CD70 molecule): involved in, IBA; IEA; ISS
- CD28 (CD28 molecule): involved in, IBA; IEA
- RASGRP1 (RAS guanyl releasing protein 1): involved in, IBA; IEA

Genes annotated directly: involved in, IEA (20):
ADA, CD276, CD44, CD86, CD8A, DPP4, FOXP3, GJA1, IL4, ITK, LCK, NCK1, NLRC3, NOC4L, PDCD5, PECAM1, PTPN6, RBX1, SLA2, TRAF2

Genes annotated directly: involved in, IBA (12):
- A0A5G2QMF6
- CD4 (CD4 molecule)
- CD84 (CD84 molecule)
- HSH2D (hematopoietic SH2 domain containing)
- HSPD1 (heat shock protein family D (Hsp60) member 1)
- LOC100156074 (T-lymphocyte surface antigen Ly-9)
- LOC110260994
- LY9 (lymphocyte antigen 9)
- SLAMF6 (SLAM family member 6)
- SLAMF7 (SLAM family member 7)
- SLAMF9 (SLAM family member 9)
- TREML2 (triggering receptor expressed on myeloid cells like 2)

Further genes annotated to more specific terms (105):
A0A287B199, A0A4X1W6J7, A0A5G2QHB7, A0A8W4F7R3, ADAM17, AIRE, ANXA1, AP3B1, ASCL2, ATF2, BAG6, BATF, CCL19, CD3D, CD3E, CD3G, CD74, CHD7, CTPS1, CTSV, DLL4, EBI3, ELF4, ENTPD7, EOMES,
F2RL1, FOXN1, GATA3, GLI3, GPHRA, GPR183, ICAM1, ICOS, IFN-ALPHA-1, IFN-ALPHA-10, IFN-ALPHA-15, IFN-ALPHA-8, IFN-DELTA-2, IFN-DELTA-6, IFN-OMEGA-2, IFN-OMEGA-5, IFN-OMEGA-7, IFNB1, IFNE, IKZF3, IL10, IL12B, IL21, IL6, IL6R,
INS, IRF4, ITGAL, JAG2, KIT, KMT2A, LEP, LEPR, LFNG, LOC100155760, LOC100156936, LOC100513868, LOC100737904, MDK, MEN1, MSN, MTOR, NFKBIZ, NHEJ1, P49879, PDP2, PIK3R1, PLXNA1, PRR7, PTPRC,
RABL3, RAG1, RHOA, RHOH, RIPK3, RSAD2, SCART1, SCRIB, SEMA4A, SHH, SOX4, SPN, STAT3, STOML2, STX11, STXBP2, TBK1, TBX21, TGFB1, THEMIS, TMEM98, TNFSF18, TNFSF8, TOX, TREM2,
TYROBP, USP44, VAMP8, ZBTB46, ZBTB7B

GO term: T cell activation
The change in morphology and behavior of a mature or immature T cell resulting from exposure to a mitogen, cytokine, chemokine, cellular ligand, or an antigen for which it is specific.
Identifier: GO:0042110
Synonyms: T lymphocyte activation; T-cell activation; T-lymphocyte activation
Parent terms: is a lymphocyte activation
Child terms with annotated genes: establishment of T cell polarity (2); T cell activation involved in immune response (49); T cell differentiation (72); T cell proliferation (7); gamma-delta T cell activation (3); alpha-beta T cell activation (43)
